threonine-type endopeptidase activity
Drosophila melanogaster, Gene Ontology annotations

Catalysis of the hydrolysis of internal peptide bonds in a polypeptide chain by a mechanism in which the hydroxyl group of a threonine residue at the active center acts as a nucleophile.

Identifier: GO:0004298
Synonyms: threonine endopeptidase activity
Parent terms: is a endopeptidase activity; is a threonine-type peptidase activity
Aspect: molecular function
Evidence codes: IBA biological aspect of ancestor; IDA direct assay; IEA electronic annotation; ISA sequence alignment; NAS non-traceable author statement

Genes annotated directly (1):
- Tasp1 (Taspase 1): enables, IDA PMID:25720119; IEA; IBA; ISA PMID:14636557

Genes annotated directly: enables, IEA (7):
- Prosbeta1 (Proteasome beta1 subunit)
- Prosbeta2 (Proteasome beta2 subunit)
- Prosbeta2R1 (Proteasome beta2 subunit-related 1)
- Prosbeta2R2 (Proteasome beta2 subunit-related 2)
- Prosbeta5 (Proteasome beta5 subunit)
- Prosbeta5R1 (Proteasome beta5 subunit-related 1)
- Prosbeta5R2 (Proteasome beta5 subunit-related 2)

Complexes and other annotated entities (2):
- 26S proteasome complex: enables, NAS PMID:19581588
- 26S proteasome complex, testis-specific variant: enables, NAS PMID:12421421
